Organism: Homo sapiens
Source: Gene Ontology annotations
Aspect: biological process
Evidence codes: IBA biological aspect of ancestor; IC inferred by curator; IDA direct assay

Genes annotated directly (7):
- GTF3C1 (general transcription factor IIIC subunit 1): involved in, IC PMID:17409385
- GTF3C2 (general transcription factor IIIC subunit 2): involved in, IC PMID:17409385
- GTF3C3 (general transcription factor IIIC subunit 3): involved in, IC PMID:17409385
- GTF3C4 (general transcription factor IIIC subunit 4): involved in, IC PMID:17409385
- GTF3C5 (general transcription factor IIIC subunit 5): involved in, IC PMID:17409385
- GTF3C6 (general transcription factor IIIC subunit 6): involved in, IC PMID:17409385
- POLR3A (RNA polymerase III subunit A): involved in, IDA PMID:35637192; IBA

Genes annotated directly: involved in, IBA (4):
POLR3D POLR2F POLR2E POLR2L

GO term: tRNA transcription by RNA polymerase III
The synthesis of transfer RNA (tRNA) from a DNA template by RNA polymerase III (Pol III), originating at a Pol III promoter.
Identifier: GO:0042797
Synonyms: tRNA transcription from Pol III promoter; tRNA transcription from RNA polymerase III promoter
Parent terms: is a transcription by RNA polymerase III; is a tRNA transcription
